Organism: Homo sapiens
Source: ChEA3 tissue library, colon
Content: genes co-expressed with the factor in samples of this tissue

Co-expressed genes (300):
ARHGAP29, CAV2, SMCO3, MAP7D3, BICD1, RAI14, MYH10, MTHFD1L, TUBB6, CAV1, ANKRD50, L3MBTL3, CNTNAP3P2, PVR, MSANTD3, USP13, CNTNAP1, CRIM1, IPO9, MAP4K4, MYOF, HTR1B, WWC2, CDK2AP2P2, CDK2AP1,
HOMER3, RGS20, RDX, SACS, RP11-57B24.1, DCBLD2, PXDN, SHC1, SLC9B2, CEP170, GPX8, PLS3, AC108463.2, MAP4, ABLIM3, AC004837.3, CNTNAP3, SLC41A1, TNFSF18, BMP6, THBS1, MYLK2, WASF1, ASAP1, CIP2A,
ELAPOR2, ZNF618, RUMY3, FJX1, ZNF697, TEAD2, RP11-101E5.7, SLC30A3, ANKRD1, CH17-296N19.1, PEAR1, ENG, E2F7, TXNRD1, ARHGEF28, ROBO4, HHIP, GTF2H2C_2, PDGFB, MAPK12, CIBAR1, RP11-435F17.3, TLCD5, SHCBP1, ODAD2,
POPDC3, BCAT1, INSYN2B, USP46, F2R, PALM2AKAP2, ALCAM, GALNT18, SLC25A32, ELK3, POLR3G, GLRB, CKAP2L, DNAJB4, EHD2, SMYD2, ECSCR, NUAK1, SCRN1, TIPE3, RP11-1012A1.7, P4HA3, FN1, DEPDC1, ANXA5,
CDH5, RPL13AP5, C18orf54, CDH13, PCDHGA11, GOLGA8K, MYCT1, RAB11FIP5, SRPX, VAT1, TICRR, STX2, PIEZO1, QRFPR, MRGPRX4, TSPAN5, DIAPH3, EFEMP1, SH2D5, MRPL50P2, COL13A1, ESM1, PTPN14, URB1, MID2,
CNTNAP3B, SELENON, MCAM, PIEZO2, AC004870.5, AC113404.1, DDX10, ZC3H7B, EVA1A, ARMCX2, SPIRE1, RAD18, INTS7, PCDHGA4, PTX3, MICB, GNG11, CTC-455F18.3, ITGA5, ADGRL4, THSD1, NTN4, HECW2, SYT1, LDOC1,
PKN3, FTH1P15, KLHL4, N4BP3, PIR, FOXC2, STK32B, UTP25, RP11-746P2.3, KRR1, UBAP2L, VIM, DSTNP1, ART4, SSH1, RRAS2, SNRPEP4, ARHGAP23, PLBD2, PDPN, ERG, PODXL, SYDE1, SEC22C, TEAD4,
GRB10, IGF2BP2, TULP3, SRP72, ARHGEF10, RTN4RL1, TCF7L1, DCAF13, SLC4A11, TRIM6, P3H3, ANKRD2, GREB1L, ZFPM2, MCFD2, AFAP1L1, ERI1, SRGAP2D, FXR1, NR2F1, EXOSC9, ARHGAP18, GART, ADAMTS7, FZD6,
STEAP1B, TM4SF18, COL4A5, KIF24, PLOD1, ITGB1, CYB5R3, DTL, IGF2BP3, CCN2, COL4A1, PHLDB2, EDN1, RUSC2, CHST14, GPR180, NAA25, PCDHGB2, HYAL2, LRRC70, GRPEL2, DIPK2B, DIMT1, PTGER4P2, NAA15,
VWDE, STIL, PCDHGA12, CCDC188, ERCC2, A4GALT, PEA15, TGFBRAP1, TPGS2, FOXM1, DBN1, PLXND1, GPRC5B, AC011043.2, AC011841.1, TUBB8P1, GBE1, AC073621.2, HSPD1P11, CLDN11, RFT1, CTC-360G5.8, RBMS2, KIF23, ABI3BP,
RP11-564D11.3, CRYZP1, MCTS2, CAMSAP2, ITPRID2, TRPV4, LTBP2, IARS1, NDRG4, AKAP12, DYNC1LI1, RBFOX2, DIPK1B, NUDCD1, DROSHA, SEMA6B, TIE1, GNPDA2, OR51B5, COL4A2, KIF18A, LAMC1, HNRNPUP1, PFAS, FLRT2,
FOSL1, KIRREL1, EXTL3, ADAM9, SRGAP2, NAF1, MOV10L1, NECTIN3, KIF14, SRPX2, RP11-748H22.1, AACSP1, MSN, CYP2AC1P, MTAP, SERPINE1, TNFAIP1, TSLIG3A, HTR7, RP11-210N13.1, OR1L8, CCDC15, PARP2, ELOVL5, PGBD1

Transcription factor: TBX18 (T-box transcription factor 18)
